TG(24:0/18:4(6Z,9Z,12Z,15Z)/22:5(7Z,10Z,13Z,16Z,19Z))
Homo sapiens, Harmonizome dataset HMDB Metabolites of Enzymes

Link: http://www.hmdb.ca/metabolites/HMDB47602
Set type: metabolite
Association: protein-metabolite associations by manual literature curation
Measurement: association by literature curation

Genes (34):
- CES1 (carboxylesterase 1)
- P4HB (prolyl 4-hydroxylase subunit beta)
- CEL (carboxyl ester lipase)
- CPT2 (carnitine palmitoyltransferase 2)
- PNLIPRP1 (pancreatic lipase related protein 1)
- PNPLA4 (patatin like domain 4, phospholipase and triacylglycerol lipase)
- APOC3 (apolipoprotein C3)
- LIPE (lipase E, hormone sensitive type)
- LIPG (lipase G, endothelial type)
- APOA1 (apolipoprotein A1)
- LIPF (lipase F, gastric type)
- APOB (apolipoprotein B)
- PNLIP (pancreatic lipase)
- PLB1 (phospholipase B1)
- CPT1A (carnitine palmitoyltransferase 1A)
- LIPA (lipase A, lysosomal acid type)
- MOGAT3 (monoacylglycerol O-acyltransferase 3)
- PNLIPRP2 (pancreatic lipase related protein 2 (gene/pseudogene))
- CETP (cholesteryl ester transfer protein)
- MGLL (monoglyceride lipase)
- APOE (apolipoprotein E)
- MTTP (microsomal triglyceride transfer protein)
- CPT1B (carnitine palmitoyltransferase 1B)
- SLC27A1 (solute carrier family 27 member 1)
- MOGAT1 (monoacylglycerol O-acyltransferase 1)
- DGAT1 (diacylglycerol O-acyltransferase 1)
- DGAT2 (diacylglycerol O-acyltransferase 2)
- APOA4 (apolipoprotein A4)
- LPL (lipoprotein lipase)
- CD36 (CD36 molecule (CD36 blood group))
- MOGAT2 (monoacylglycerol O-acyltransferase 2)
- PNPLA3 (patatin like domain 3, 1-acylglycerol-3-phosphate O-acyltransferase)
- LIPC (lipase C, hepatic type)
- APOA5 (apolipoprotein A5)
